Organism: Homo sapiens
Source: Gene Ontology annotations
Aspect: molecular function
Evidence codes: IBA biological aspect of ancestor; IEA electronic annotation; IMP mutant phenotype

Genes annotated directly (1):
- HPDL (4-hydroxyphenylpyruvate dioxygenase like): enables, IMP PMID:34471290; IEA; IBA

GO term: 4-hydroxymandelate synthase activity
Catalysis of the reaction: 4-hydroxyphenylpyruvate + O2 = 4-hydroxymandelate + CO2.
Identifier: GO:0050585
Parent terms: is a oxidoreductase activity, acting on single donors with incorporation of molecular oxygen, incorporation of two atoms of oxygen
